origin recognition complex
Schizosaccharomyces pombe, Gene Ontology annotations

A multisubunit complex that is located at the replication origins of a chromosome.

Identifier: GO:0000808
Synonyms: ORC; origin of replication recognition complex
Parent terms: is a protein-containing complex; part of chromosome
Child terms with annotated genes: nuclear origin of replication recognition complex (6)
Aspect: cellular component
Evidence codes: IEA electronic annotation

Genes annotated directly (3):
- orc4 (origin recognition complex subunit Orc4): part of, IEA
- orc5 (origin recognition complex subunit Orc5): part of, IEA
- orc2 (origin recognition complex subunit Orc2): part of, IEA

Further genes annotated to more specific terms (3):
- orc1 (origin recognition complex subunit Orc1)
- orc3 (origin recognition complex subunit Orp3)
- orc6 (origin recognition complex subunit Orc6)
